Organism: Gallus gallus
Source: Gene Ontology annotations
Aspect: biological process
Evidence codes: IEA electronic annotation

Genes annotated directly (2):
- OSR1 (odd-skipped related transciption factor 1): involved in, IEA
- SIX5 (SIX homeobox 5): involved in, IEA

Further genes annotated to more specific terms (3):
BMP7, SHH, TCF21

GO term: metanephric mesenchyme development
The biological process whose specific outcome is the progression of a metanephric mesenchyme from an initial condition to its mature state. This process begins with the formation of metanephric mesenchyme and ends with the mature structure. Metanephric mesenchyme is the tissue made up of loosely connected mesenchymal cells in the metanephros.
Identifier: GO:0072075
Parent terms: is a kidney mesenchyme development; part of metanephros development
Child terms with annotated genes: metanephric mesenchyme morphogenesis (2); metanephric mesenchymal cell proliferation involved in metanephros development (2); metanephric mesenchymal cell differentiation (2); metanephric cap development (1)
